abnormal hematopoietic stem cell morphology
Mus musculus, Mouse Genome Informatics, Mammalian Phenotype annotations of single-gene genotypes

any structural anomaly or number of the multipotent, self-renewing stem cells found in the bone marrow, yolk sac and the fetal liver; HSCs give rise to all the types of both the myeloid and lymphoid cell lineages

Identifier: MP:0004808
Synonyms: abnormal haematopoietic progenitor cell morphology; abnormal haematopoietic stem cell morphology; abnormal haemopoietic progenitor cell morphology; abnormal hematopoietic progenitor cell morphology; abnormal hemopoietic progenitor cell morphology
Parent terms: is a abnormal hematopoietic precursor cell morphology
Child terms with annotated genes: increased hematopoietic stem cell number (42); decreased hematopoietic stem cell number (56); abnormal fetal liver hematopoietic progenitor cell morphology (7); abnormal yolk sac hematopoietic stem cell morphology (1)

Genes whose perturbation gives this phenotype (30):
- Rad50 (RAD50 double strand break repair protein): Rad50<tm4.1Jpt>/Rad50<+> PMID:24532689
- Phc1 (polyhomeotic 1): Phc1<tm1Os>/Phc1<tm1Os> PMID:11901201
- Foxo3 (forkhead box O3): Foxo3<tm1Nmt>/Foxo3<tm1Nmt> PMID:18371339
- Bloc1s2 (biogenesis of lysosomal organelles complex-1, subunit 2): Bloc1s2<tm1Wli>/Bloc1s2<tm1Wli> PMID:27719760
- Mecom (MDS1 and EVI1 complex locus): Mecom<tm1.1Miku>/Mecom<tm1.1Miku> PMID:18682242; Mecom<tm1.1Miku>/Mecom<+> PMID:18682242
- Elf4 (E74 like ETS transcription factor 4): Elf4<tm1Nim>/Elf4<tm1Nim> PMID:16530702
- Mmp9 (matrix metallopeptidase 9): Mmp9<tm1Tvu>/Mmp9<tm1Tvu> PMID:12062105
- Myb (Myb proto-oncogene, transcription factor): Myb<tm1Ssp>/Myb<tm1Ssp> PMID:10943840
- Kmt2a (lysine (K)-specific methyltransferase 2A): Kmt2a<tm1.1Brad>/Kmt2a<tm1.1Brad> PMID:18371367
- Arhgap1 (Rho GTPase activating protein 1): Arhgap1<tm1Yizh>/Arhgap1<tm1Yizh> PMID:17227869
- Ifng (interferon gamma): Ifng<tm1.1Hayg>/Ifng<tm1.1Hayg> PMID:25342713
- Atr (ataxia telangiectasia and Rad3 related): Atr<tm1Ofc>/Atr<tm1Ofc> PMID:19620979
- Csf1 (colony stimulating factor 1 (macrophage)): Csf1<op>/Csf1<op> PMID:8045348
- Ctc1 (CTS telomere maintenance complex component 1): Ctc1<tm1.1Schg>/Ctc1<tm1.1Schg> PMID:22531781
- Jam2 (junction adhesion molecule 2): Jam2<tm1.2Rha>/Jam2<tm1.2Rha> PMID:21868569
- Egr1 (early growth response 1): Egr1<tm1Jmi>/Egr1<tm1Jmi> PMID:18397757
- Ms4a7 (membrane-spanning 4-domains, subfamily A, member 7): Ms4a7<em1.1Jddl>/Ms4a7<em1.1Jddl> PMID:38478630
- Zfand2b (zinc finger, AN1 type domain 2B): Zfand2b<tm1Otin>/Zfand2b<tm1Otin> PMID:26692333
- Ncor2 (nuclear receptor co-repressor 2): Ncor2<tm1Rev>/Ncor2<tm1Rev> PMID:24191050
- Cxcl12 (C-X-C motif chemokine ligand 12): Cxcl12<tm3.1(HBEGF/EGFP)Tng>/Cxcl12<+> PMID:20850355
- Sh2b3 (SH2B adaptor protein 3): Sh2b3<tm1Rmp>/Sh2b3<tm1Rmp> PMID:16332975
- Tifab (TRAF-interacting protein with forkhead-associated domain, family member B): Tifab<tm1.1Dsta>/Tifab<tm1.1Dsta> PMID:26458771; Tifab<tm1.1Dsta>/Tifab<+> PMID:26458771
- Scmh1 (Scm polycomb group homolog 1): Scmh1<tm1Yota>/Scmh1<tm1Yota> PMID:23207902
- Kmt2e (lysine (K)-specific methyltransferase 2E): Kmt2e<tm1Nik>/Kmt2e<tm1Nik> PMID:18818388
- Kdm5a (lysine demethylase 5A): Kdm5a<tm1.1Kael>/Kdm5a<tm1.1Kael> PMID:17320163
- Kat6a (K(lysine) acetyltransferase 6A): Kat6a<tm1Avo>/Kat6a<tm1Avo> PMID:22921202; Kat6a<tm1.1Glac>/Kat6a<+> PMID:19264921; Kat6a<tm1.1Glac>/Kat6a<tm1.1Glac> PMID:19264921; 1 more
- Tcea1 (transcription elongation factor A (SII) 1): Tcea1<tm1Skmz>/Tcea1<tm1Skmz> PMID:16581793
- Adar (adenosine deaminase, RNA-specific): Adar<tm2Phs>/Adar<tm2Phs> PMID:19060901
- Tcf3 (transcription factor 3): Tcf3<tm1Zhu>/Tcf3<tm1Zhu> PMID:9584174; Tcf3<tm2Zhu>/Tcf3<tm2Zhu> PMID:9584174
- Arid3a (AT-rich interaction domain 3A): Arid3a<tm1Pwt>/Arid3a<tm1Pwt> PMID:21199920

Further genes annotated to more specific terms (80):
- Ang (angiogenin, ribonuclease, RNase A family, 5)
- Angptl7 (angiopoietin-like 7)
- Arhgap21 (Rho GTPase activating protein 21)
- Arid1a (AT-rich interaction domain 1A)
- Arid4a (AT-rich interaction domain 4A)
- Asah1 (N-acylsphingosine amidohydrolase 1)
- Asxl1 (ASXL transcriptional regulator 1)
- Babam1 (BRISC and BRCA1 A complex member 1)
- Bcl11a (BCL11 transcription factor A)
- Bcr (BCR activator of RhoGEF and GTPase)
- Brd1 (bromodomain containing 1)
- Cbfb (core binding factor beta)
- Cbl (Cbl proto-oncogene)
- Cdk19 (cyclin dependent kinase 19)
- Cdk5rap3 (CDK5 regulatory subunit associated protein 3)
- Cdk6 (cyclin dependent kinase 6)
- Cdkn1a (cyclin dependent kinase inhibitor 1A)
- Cebpa (CCAAT/enhancer binding protein alpha)
- Crebbp (CREB binding protein)
- Csf3r (colony stimulating factor 3 receptor)
- Ercc1 (excision repair cross-complementing rodent repair deficiency, complementation group 1)
- Erg (ETS transcription factor)
- Etv2 (ets variant 2)
- Fancd2 (Fanconi anemia, complementation group D2)
- Fanci (Fanconi anemia, complementation group I)
- Flt1 (FMS-like tyrosine kinase 1)
- Flt3l (FMS-like tyrosine kinase 3 ligand)
- Gfi1 (growth factor independent 1 transcription repressor)
- Gimap5 (GTPase, IMAP family member 5)
- Gpc3 (glypican 3)
- Gt(ROSA)26Sor (gene trap ROSA 26, Philippe Soriano)
- Hax1 (HCLS1 associated X-1)
- Hoxa9 (homeobox A9)
- Id1 (inhibitor of DNA binding 1, HLH protein)
- Il6st (interleukin 6 signal transducer)
- Ing5 (inhibitor of growth family, member 5)
- Itga2b (integrin alpha 2b)
- Jak3 (Janus kinase 3)
- Kras (Kras proto-oncogene, GTPase)
- Lif (leukemia inhibitory factor)
- Lig4 (ligase IV, DNA, ATP-dependent)
- Man2a1 (mannosidase 2, alpha 1)
- Matk (megakaryocyte-associated tyrosine kinase)
- Matn4 (matrilin 4)
- Mbtd1 (mbt domain containing 1)
- Mcm3 (minichromosome maintenance complex component 3)
- Mpl (Mpl proto-oncogene, thrombopoietin receptor)
- Msi2 (musashi RNA-binding protein 2)
- Mycn (Mycn proto-oncogene, bHLH transcription factor)
- Npm1 (nucleophosmin 1)
- Nudt15 (nudix hydrolase 15)
- Pclaf (PCNA clamp associated factor)
- Pdia6 (protein disulfide isomerase associated 6)
- Per2 (period circadian clock 2)
- Pfkm (phosphofructokinase, muscle)
- Picalm (phosphatidylinositol binding clathrin assembly protein)
- Pml (promyelocytic leukemia)
- Pole4 (polymerase (DNA-directed), epsilon 4 (p12 subunit))
- Prkdc (protein kinase, DNA activated, catalytic polypeptide)
- Rapgef2 (Rap guanine nucleotide exchange factor (GEF) 2)
- Rassf2 (Ras association (RalGDS/AF-6) domain family member 2)
- Rbm15 (RNA binding motif protein 15)
- Rpl27a (ribosomal protein L27A)
- Rps12 (ribosomal protein S12)
- Rps27l (ribosomal protein S27-like)
- Runx1 (runt related transcription factor 1)
- Sipa1 (signal-induced proliferation associated gene 1)
- Son (Son DNA binding protein)
- Sox17 (SRY (sex determining region Y)-box 17)
- Spi1 (Spi-1 proto-oncogene)
- Spp1 (secreted phosphoprotein 1)
- Tacc3 (transforming, acidic coiled-coil containing protein 3)
- Tal1 (T cell acute lymphocytic leukemia 1)
- Tcim (transcriptional and immune response regulator)
- Tet2 (tet methylcytosine dioxygenase 2)
- Tle4 (transducin-like enhancer of split 4)
- Trp53 (transformation related protein 53)
- Tspan3 (tetraspanin 3)
- Wbp1l (WW domain binding protein 1 like)
- Zfx (zinc finger protein X-linked)
